# regulation of apoptotic signaling pathway (GO:2001233)

Organism: Caenorhabditis elegans
Source: WormEnrichr library GO Biological Process GeneRIF Predicted zscore
Set type: genes predicted for the term from their co-expression with genes already linked to it

Genes (200):
maco-1, ztf-1, rmh-1, clk-2, smc-4, D1044.6, lrg-1, npp-14, ints-2, zyg-9, set-14, Y56A3A.16, cpb-3, mask-1, M01F1.8, rskn-1, pup-2, fbxa-198, nmy-2, F52C6.3, T24D1.3, msh-6, catp-6, hpr-17, zyg-11,
K11H3.8, chl-1, M04F3.5, ikke-1, sel-5, C09D4.4, ima-2, rin-1, klp-19, mut-7, ptc-1, dgtr-1, R10H10.7, pole-1, xnd-1, ztf-8, xpf-1, rme-2, lotr-1, wago-1, C16A11.3, puf-8, F54D11.3, npp-6, bltp-2,
polq-1, supr-1, wrn-1, rad-54.L, ints-1, F33E11.3, apx-1, apc-17, bath-19, T05H10.1, K05C4.4, K09D9.12, Y119C1A.1, rict-1, let-99, ima-1, R06C7.2, htp-3, cbd-1, unc-71, rnp-8, fbxa-197, K12D12.5, bath-7, memi-3,
msh-5, dna-2, F45F2.10, atl-1, wdr-5.3, rga-3, K01A11.3, R05D3.12, memi-1, herd-1, lat-1, zim-3, daf-18, W06A11.4, ocrl-1, dgk-4, wee-1.3, C16C10.1, C16C8.12, vps-8, parp-1, Y43E12A.3, tdpt-1, ztf-20, egg-3,
rrf-3, gla-3, rtel-1, npp-7, sep-1, C18H2.2, puf-5, C50B6.3, rev-3, R04D3.3, Y50D4C.6, chin-1, F26G1.1, oops-1, hpo-40, cpg-1, K06B9.4, mip-2, T11G6.5, C50E3.5, C50F2.2, Y59A8B.21, sinh-1, pgap-1, F54E12.2,
T19B4.5, vha-7, kin-4, C27F2.7, chs-1, tbcd-1, bath-11, C32D5.10, trr-1, duo-1, C30G12.6, aap-1, nefr-1, gex-3, K11H3.4, tim-1, bath-34, par-3, mre-11, heri-1, cyld-1, dagl-2, sin-3, pid-5, syx-18,
hum-2, F26F2.7, zipt-7.1, gld-3, sup-17, F01G4.4, dog-1, nfx-1, hrpk-2, tbc-20, deps-1, ZK688.5, nos-1, F20G4.2, ZK809.5, K09E3.7, glp-1, aka-1, dcaf-1, Y53C10A.1, samp-1, rod-1, mex-5, bath-12, B0511.12,
Y48G1BL.5, F55A12.5, mlst-8, Y57A10A.4, H05L14.2, R119.1, mip-1, ing-3, B0001.2, haps-1, smc-6, memi-2, him-1, R05H10.3, met-2, mtm-6, hrde-1, sqv-5, cye-1, C27D9.1, fcho-1, H04D03.2, T26A5.2, rcor-1, gsox-1
